Organism: Homo sapiens
Source: Human Reference Atlas ASCT+B tables
Organ: thymus
References: https://doi.org/10.1126/science.aay3224; https://doi.org/10.1038/s41467-021-21346-6

Gene markers (10):
CCL2, CCL25, CCN1, CRIPTO, CTSV, HCFC1R1, KRT5, P3H2, PLTP, TFPI2

Cell type: corticomedullary thymic epithelial cell, thymus
Located in: corticomedullary boundary of thymus
